# NFYB (nuclear transcription factor Y subunit beta)

Organism: Homo sapiens
Source: ChEA3 tissue library, innate immunity
Content: genes co-expressed with the factor in samples of this tissue

Co-expressed genes (300):
HMGN1, NAP1L1, LSM14A, ATAD1, HTATSF1, SNAP91, TCAF1, IRX2, FAM171A1, KIF21A, MRFAP1L1, RCN2, SMC3, NUDT11, NPAS3, CASK, NOL4, KIAA0408, MAP9, SLC25A4, CASD1, PPFIA2, FNBP1L, SOX11, RUNX1T1,
POU4F1, CDH2, ZIC1, NAPB, KIF3A, RBFOX2, TMEM14A, MATR3, SCHIP1, ELAVL2, GRIA3, NAP1L3, ZNF711, GPM6B, VANGL2, BCL11B, CBX1, CD24, FEZ1, RCOR2, HSDL1, NOVA1, PDZRN3, GNG2, RFX4,
B3GALNT1, TUBB2B, NREP, NADK2, SEMA6A, CDK5R1, PFN2, DACH1, PAX3, GRIA4, CHL1, PAK3, HNRNPDL, WNK3, SLC35F1, MAP6, MAPK10, MAGI3, CTNND2, ABI2, MAGI1, SOBP, SERTAD4, ADGRB3, DZIP1,
POU3F2, SOX9, DDAH1, TMTC4, NMNAT2, TMEM35A, RBFOX1, DLG2, HLTF, POU3F3, CACNA2D1, NUDT3, ZNF536, NFIA, SMARCA1, KIF5C, EBF3, TMEM178B, CACHD1, NUCKS1, ZIC2, PTPRD, MAGEF1, NCAM2, EN1,
OGA, NRXN1, DCLK2, NTM, PHF21B, PPP1R3C, NAP1L4, EBF2, RFX3, PIK3R3, KIAA1549L, RP3-403A15.5, ATRX, RALYL, PEG3, KIF26B, DCX, PGAP1, MN1, MAP2, SCD5, RGMB, EPHA7, MORN4, FIBIN,
POU3F4, DPP10, MTURN, TSPAN5, RAB3C, ST8SIA1, SOX1, CRMP1, GPM6A, ROBO2, MYH10, DIRAS3, ARHGAP21, CXADR, TMEFF1, RP11-382A20.3, SIX2, CTNNA2, PTN, PCDHB14, GOLGA2P10, FBXO11, RSBN1, KLHL23, ASXL3,
CFDP1, FAT3, PNMA2, DLG3, ANK2, REEP1, TUB, FSTL5, NDRG4, SGCB, LRRN1, RSF1, LRCH2, DCLK1, PARD3, YWHAE, NLGN4X, FGF11, RUFY3, CPE, ARK2C, NHLH2, GRIA1, FZD3, PAFAH1B1,
MYEF2, GRIA2, NEUROD6, CNTN4, NEO1, TUSC3, NAP1L2, SLC17A6, SEPTIN7, KIAA1549, SCN3B, NSG2, KCTD3, KIFAP3, ZNF608, NCAN, CNTN1, SCAMP1, ST8SIA2, PKIA, ZNF606, CRISPLD1, GPRASP1, SPTBN1, SLAIN1,
STK39, CLIP3, NLGN3, WASF1, GPRASP2, SV2A, SHC3, IL17RD, PCDH10, NUDCD2, ZMYND11, NYAP1, NUDT10, IRS1, FRRS1L, MYT1L, ELAVL4, USP22, CSRNP3, GPR161, TTC3, KIF5A, SYT1, ZNF532, LRIG1,
FAM171B, DPYSL3, CASTOR3P, INA, SRGAP3, LRATD1, BEX1, PNMA8A, LRRC7, SOX4, PLCH1, EGLN1, YES1, CBY1, CADPS, ID4, ARHGEF25, NOVA2, PRKCI, NRG3, PAM, ATP1A3, ZIC4, MSL1, AUTS2,
TSPAN6, PGAP4, NFIB, CCDC184, ADCYAP1, SYT13, SORBS1, TRAM1L1, WNT3, MEGF10, ROBO1, PARP2, GRIN2B, STOX2, SCRN1, ENOX1, STMN2, MEX3A, CPLX2, NDFIP1, SULT4A1, PJA1, DIRAS1, MBOAT2, WNT7A,
DACT1, SCN3A, TMEM132C, PURG, KCNQ2, TCEAL2, TMEFF2, IGDCC4, RAB6B, NCBP2, PSIP1, PPP2R2B, LMTK3, BNIP3, PRR36, GNAO1, RP11-618P17.4, APLP1, NBEA, SNAP25, RP11-114H7.1, NR2F2, MAP1B, ST6GAL2, FHOD3
